Clostridioides difficile CD3: curated Gene Ontology annotations
Source: UniProt-GOA
Evidence codes: IDA direct assay

porphyrin-containing compound catabolic process (biological process, GO:0006787)
- bilR (Bilirubin reductase): involved in, IDA PMID:38172624

oxidoreductase activity, acting on the CH-CH group of donors (molecular function, GO:0016627)
- bilR: enables, IDA (has input bilirubin(2-); has output urobilinogen; part of porphyrin-containing compound catabolic process) PMID:38172624
